Set: myo5a
Organism: Homo sapiens
Source: Harmonizome dataset GeneRIF Biological Term Annotations
Set type: biological term
Association: gene-biological term associations from literature-supported statements describing functions of genes
Measurement: association by literature curation
myosin VA (heavy chain 12, myoxin). This gene is one of three myosin V heavy-chain genes, belonging to the myosin gene superfamily. Myosin V is a class of actin-based motor proteins involved in cytoplasmic vesicle transport and anchorage, spindle-pole alignment and mRNA translocation. The protein encoded by this gene is abundant in melanocytes and nerve cells. Mutations in this gene cause Griscelli syndrome type-1 (GS1), Griscelli syndrome type-3 (GS3) and neuroectodermal melanolysosomal disease, or Elejalde disease. Multiple alternatively spliced transcript variants encoding different isoforms have been reported, but the full-length nature of some variants has not been determined. [provided by RefSeq, Dec 2008] (NCBI Entrez Gene Database, 4644)

Genes (6):
- MYO5B (myosin VB)
- MLPH (melanophilin)
- MYO5C (myosin VC)
- MYO5A (myosin VA)
- RAB3A (RAB3A, member RAS oncogene family)
- DYNLL2 (dynein light chain LC8-type 2)
